plus-end-directed vesicle transport along microtubule
Dictyostelium discoideum, Gene Ontology annotations

The directed movement of a vesicle towards the plus end of a microtubule, mediated by motor proteins. This process begins with the attachment of a vesicle to a microtubule, and ends when the vesicle reaches its final destination.

Identifier: GO:0072383
Synonyms: microtubule plus-end-directed vesicle localization
Parent terms: is a vesicle transport along microtubule; is a plus-end-directed organelle transport along microtubule
Aspect: biological process
Evidence codes: IDA direct assay

Genes annotated directly (1):
- kif1 (kinesin family member 1): involved in, IDA (has input endosome) PMID:19864630
